Compound: nipecotic acid
Species: Homo sapiens
Database: DSigDB
Evidence: ChEMBL activity

Targets (1):
- DRD1 (dopamine receptor D1): Potency 2310.8 nM
